Organism: Mus musculus
Source: miEAA, GO Annotations indirect mature

microRNAs (5):
mmu-miR-335-3p, mmu-miR-149-5p, mmu-miR-214-3p, mmu-miR-3105-5p, mmu-miR-425-5p

microRNA set: transferase complex (GO:1990234)
